lin-37 (uncharacterized protein) (part 2 of 2)
Caenorhabditis elegans, GTRD 18.06

Method: at least one ChIP-seq meta-cluster of the factor in the promoter, -1000 to +100 bp from the transcription start site

Bound genes, continued:
srt-72, npp-14, szy-20, Y45G5AM.7, C09H10.11, Y39B6A.43, com-1, C35D10.18, K04C2.9, lias-1, ubxn-4, eelo-2, fld-1, F44E7.4, tost-1, pig-1, C50E3.5, Y39E4B.17, col-2, F26D11.12, C49F5.6, trap-1, Y48G1A.1, 21ur-5517, emb-27,
phb-1, ekl-4, sptf-3, C37A2.8, K12H4.5, T14B4.3, F58A4.2, dhhc-11, H35N09.2, Y37E3.22, gei-4, kbp-1, Y52B11A.10, F52C12.2, 21ur-8615, math-33, rmh-1, C18A11.13, ctf-4, fbxa-146, F39B2.14, ncap-1, clsp-1, ncbp-1, F12F6.8,
Y62E10A.20, sas-5, cdl-1, rgr-1, coa-3, Y39A3CL.3, mak-2, mdt-18, F35G2.3, let-504, tomm-20, F47D12.9, eif-2Bdelta, F59A2.5, ostf-4, Y39E4B.6, Y92H12BR.3, erh-1, dis-3, lmtr-3, hpo-8, R02F2.7, T05A6.10, trap-4, lin-5,
F42G8.16, irk-3, cnk-1, mir-5595, phm-2, F08H9.2, F02H6.4, ttc-4, K04G2.7, 21ur-4578, Y64H9A.1, rfp-1, M04F3.5, sams-3, F40F11.3, acl-6, usp-48, 21ur-13227, 21ur-6739, F26F4.8, hsp-3, Y75B12B.16, Y71G12A.4, cyn-1, C53H9.3,
ccdc-47, F27C1.16, hsr-9, sup-35, erfa-1, dscc-1, dcn-1, nsf-1, F01G4.4, Y41E3.7, Y38A10A.10, islo-1, F42A9.8, sel-9, 21ur-11462, sec-3, T04A8.8, hsp-6, Y39A1A.16, F58A4.6, mrg-1, imb-2, Y53F4B.9, crt-1, eif-1,
sid-1, polh-1, cdkr-3, F10E9.7, taf-12, ndub-3, Y75B8A.7, ruvb-2, Y4C6B.1, ZK20.8, glb-14, hach-1, spd-5, tsfm-1, F31F7.6, LLC1.120, Y49F6B.8, ubr-4, riok-2, oxi-1, pph-4.1, srg-53, nono-1, F08G2.16, eef-1B.2,
C13G3.8, K07C5.13, grp-1, fbxa-66, Y116A8C.29, snx-13, wago-4, epg-6, set-17, pqn-41, mrpl-28, gkow-1, bath-38, aagr-3, capg-1, Y59E9AL.36, mir-1832.2, attf-2, gmpr-1, pde-12, C13G3.6, R04E5.t5, tba-2, K09G1.1, 21ur-9498,
frg-1, F56A8.3, tyms-1, mrpl-38, thoc-5, pigm-1, Y17G7B.18, pycr-4, iff-2, nog-1, cec-4, ints-1, sip-1, qars-1, rme-8, lin-61, C26F1.14, C14A11.9, gst-43, JC8.17, 21ur-6270, dcap-2, car-1, akir-1, gen-1,
21ur-321, F43G6.3, C17C3.23, wshc-4, W09B6.4, let-391, mcrs-1, Y46E12BL.2, R07E5.17, psf-1, F41H10.3, Y57G11C.38, tag-266, Y50D4C.5, moa-2, H06I04.3, algn-6, mir-4930, Y82E9BR.t1, R107.5, F25B4.4, sac-2, F22E5.21, hex-3, taf-11.3,
ifet-1, znf-207, eif-6, R07H5.13, F26E4.3, tag-77, 21ur-12103, slc-25A32, ZK994.t2, C01F6.15, F56D2.2, F22B3.15, W04B5.5, cchl-1, htz-1, lin-38, C10H11.12, dpl-1, cct-7, mrps-35, F53H1.4, mics-1, sti-1, fubl-1, rga-4,
hsp-1, sahd-1, amx-3, bop-1, ZK1248.15, unc-45, swp-1, Y41C4A.9, suf-1, pri-2, hda-1, dog-1, fan-1, sas-4, nbs-1, oxy-5, nduf-11, F09G2.2, arp-1, R04E5.t4, C16A3.14, npp-10, vha-3, ife-5, lhgd-1,
Y71H2AM.6, elof-1, F29D10.6, C13B4.1, mogs-1, ivns-1, C08B6.8, rbm-12, Y32G9A.13, VW02B12L.t1, B0412.6, F37F2.2, M01E5.4, 21ur-2137, vha-9, anr-58, kup-1, W03A5.2, nlp-4, T10D4.6, 21ur-3678, T12E12.44, T01C3.2, cct-5, Y69A2AR.32,
F23F12.3, strm-1, dkc-1, mai-2, R03H10.6, lin-7, rpsa-1, Y54E10A.10, F45E4.6, rbm-5, rrsr-1, cic-1, Y59C2A.3, hpo-18, rps-20, romo-1, sas-7, mys-4, wdr-5.3, unc-61, mcm-3AP, nra-2, sas-1, lelo-4, vps-28,
gldr-2, sre-40, Y54G2A.28, pabp-2, anmt-1, fbxc-19, slc-36.1, F40F11.5, hst-1, hpo-2, T08B2.4, ubxn-6, unc-59, ima-3, 21ur-8911, VF23B12L.1, K05G3.6, klc-1, phf-10, Y18D10A.29, R10E4.1, rpl-21, uba-2, iffb-1, clu-1,
natb-1, rike-1, Y71F9B.6, Y38E10A.31, fust-1, linc-153, rps-3, K04C2.8, D1046.11, ZK1307.8, pole-4, duo-1, ric-19, cdc-37, F13H10.11, B0393.12, T19H12.2, agl-1, Y50D4A.1, spg-7, mrps-17, ndua-2, ceh-100, enee-1, Y38F2AL.10,
pph-4.2, czw-1, C16C10.4, K10D2.5, ant-1.1, T13F2.6, magu-1, acl-1, Y67D2.2, fbxl-2, suco-1, suds-3, npp-13, micu-3, attf-6, Y49F6B.9, rpl-36A, C09E7.7, simr-1, smg-8, T28D6.6, rps-13, Y37E3.29, pus-1, C10H11.11,
lin-53, eif-4A3, nhr-47, mesp-1, rft-2, top-2, spig-16, VC5.2, F32D8.5, W04A8.6, haf-4, npp-2, rpb-12, K04C2.2, fbxa-3, cup-14, mir-2218.1, trpp-10, C16C4.18, mrps-28, lin-9, T09B9.4, rrf-2, grld-1, T08D2.2,
F10G7.9, Y49E10.16, wbp-11, Y71F9AL.1, pole-1, hrpl-1, ncbp-2, R10E11.9, act-4, tag-65, ska-1, Y65B4BL.7, mus-101, dpy-23, Y73B3A.23, cct-1, F49C12.9, T24D1.6, F44E2.9, 21ur-13751, ppm-1.G, vps-25, sdc-3, R11.t3, nol-56,
T06E6.1, prp-31, 21ur-3402, spd-2, exoc-7, C24F3.2, txdc-9, mcm-2, ndab-1, sls-2.8, F19B2.12, pch-2, C30C11.14, enu-3.1, F09E5.8, txdc-15, F13A7.14, rbm-3.1, 21ur-13468, B0205.15, F27D4.6, cyn-10, snfc-5, rpb-7, Y50D4A.5,
Y38F2AL.11, nosr-1, mafr-1, rps-14, Y81G3A.1, npp-7, Y53C10A.6, aakb-2, C52E4.7, ppgn-1, sucl-2, Y43B11AR.7, tlf-1, drh-3, ero-1, 21ur-14436, 21ur-11747, plrg-1, dnc-1, nduf-7, fau-1, tfg-1, C24F3.7, T23B5.4, Y43F8C.22,
anr-17, ztf-7, W03F9.1, gbas-1, F44E2.7, C30H6.9, C39F7.5, arx-4, rrp-1, tftc-1, mrpl-44, T22C1.5, rsa-2, tam-1, R05F9.9, W09D6.9, dhs-13, cpn-3, ZK945.12, nst-1, F39B2.3, 21ur-14295, Y62F5A.12, F29A7.6, vps-35,
vab-10, vha-19, gst-30, set-16, C16H3.3, nduc-2, serp-1.1, rpn-9, cdc-73, adr-1, zwl-1, asb-2, erfa-3, B0495.9, D1065.8, hpo-32, pqn-51, C36E8.11, cup-5, fbxb-58, F32D1.3, tag-296, atx-2, ubq-2, ech-4,
spr-1, F48C1.6, F57B10.17, K09H9.5, M57.1, hars-1, W08F4.1, Y45G12B.2, ZK795.2, Y55F3AM.13, unc-93, cogc-6, sna-2, F44E5.10, C53A5.13, vrk-1, glt-3, C14B9.10, ZK970.10, ears-2, pqn-53, vha-16, Y66D12A.19, rpb-11, tag-52,
21ur-13828, F10E9.5, Y47D3A.14, Y24D9A.9, rpl-13, fcd-2, rpl-35A, cwf-19L1, F16B12.6, 21ur-13616, Y57A10A.14, C05E11.3, ran-5, W06B4.1, rpn-6.1, evl-18, 21ur-5528, gldi-1, K07A1.13, dld-1, exos-3, K08D10.13, Y94H6A.3, wee-1.3, mrpl-36,
C37H5.5, icd-1, ZK40.4, F30A10.9, toc-1, algn-10, K08F4.3, rbm-3.2, K08F9.4, F56B3.3, glit-1, C52E4.14, ttb-1, rbg-2, F52B11.5, R13A5.16, natc-1, ZK994.7, rps-15A, cey-2, vig-1, Y47G6A.25, hsp-60, spop-1, sluh-7,
cdk-5, AH10.2, W06H8.17, jtr-1, K06H7.7, Y48G1C.8, gsp-2, Y37E11AL.3, pmp-3, F32D8.14, srh-16, odr-4, F28C1.12, tofu-1, C34C12.2, ztf-18, pop-1, Y55F3BR.6, R186.8, ints-9, pak-2, kin-10, R11H6.5, C50A2.3, cyy-1,
mir-250, aipl-1, Y66D12A.10, ubc-12, rpt-5, famh-136, C46C2.12, 21ur-4156, K07C5.11, hrpu-1, gck-2, 21ur-3774, ZC434.8, phf-14, F57C2.5, Y34D9A.3, spas-1, rad-54.L2, eaf-1, rad-50, 21ur-11529, eri-12, eef-2, fbxa-123, T24G10.2,
F29F11.7, F28C6.11, slc-25A42, K04C2.t2, ndab-2, B0212.3, linc-78, F54C9.16, R02F2.1, sacm-1L, C26H9A.3, K06A5.3, act-2, cdk-7, rsp-8, ddx-23, dnj-15, pgm-3, rpl-18A, pold-2, rpl-29, eif-1.A, C34F11.13, syp-3, symk-1,
ama-1, Y116A8C.50, K04F10.3, Y39B6A.37, fem-3, F09E5.11, F31F7.5, madf-8, pash-1, F17C11.15, znf-706, gtbp-1, cap-1, bckd-1A, clic-1, C48D1.12, itsn-1, E01B7.2, rsp-3, K11H12.13, M142.5, 21ur-7173, Y39E4B.10, C48B6.10, ZK1127.5,
rbm-7, tomm-40, baf-1, daf-10, ttc-7, tol-1, M28.13, pir-1, mpst-1, vps-2, syf-2, imb-3, K02E7.10, ZK829.7, C34C12.7, M02D8.3, F38A5.2, Y116A8C.9, Y57G11C.3, rhgf-3, ivph-3, wip-1, B0511.17, smu-2, pck-2,
tbc-3, 21ur-8641, tiar-2, Y57G11C.1141, cyk-3, dnj-14, T23F6.3, W08F4.21, slrp-1, ndus-8, F30F8.1, F08D12.12, gcn-1, his-61, san-1, fbxa-128, fbxa-145, allo-1, cpf-1, abcf-2, mrps-18B, T03F7.8, R05G6.18, C40H1.11, unc-16,
M04B2.11, rpt-2, cebp-2, F13G3.7, algn-5, nduv-2, gbf-1, C32B5.15, T26G10.1, cyk-4, klp-18, tin-9.1, arid-1, acl-2, hasp-1, kin-4, sre-1, sws-1, trxr-1, eif-2beta, M01H9.6, rpb-5, lhpp-1, psf-3, vps-50,
ect-2, rmh-2, cpg-2, ppk-3, Y42H9AR.4, ZK40.5, sqv-3, D1007.20, tns-1, linc-118, cpna-3, F52C6.12, vps-39, F31D4.2, hsd-2, cerk-1, cra-1, Y69A2AR.t2, mdt-19, R12E2.17, nep-26, F52C6.13, mir-5549, pbs-7, F12F6.14,
fipr-17, sec-24.1, M04B2.12, Y18H1A.15, apg-1, hrpu-2, snpc-1.2, linc-143, F22D6.14, rps-12, tbg-1, npp-21, fbxb-88, rpl-37A, exos-8, C31H1.2, ehs-1, F52D10.7, F54E7.11, tpp-2, B0205.12, aip-1, Y37E11AM.2, F55D12.1, F29F11.12,
vps-26, orc-5, dnj-29, swsn-4, ire-1, F55A11.4, F26D11.13, 21ur-14797, set-3, W02H5.2, W08F4.11, haf-6, vbh-1, fbxc-33, cyp-31A1, T21B6.15, Y55F3BL.6, dsh-2, F54D11.4, ZK970.11, zhp-2, nuo-6, F16B4.6, C36A4.12, ins-39,
chk-1, F29F11.9, F53H4.6, T22G5.3, rbmx-2, Y38E10A.22, dhs-1, eif-2Bbeta, vha-7, F02E9.1, mir-52, csa-1, daf-41, R10E11.10, cor-1, let-711, tim-1, T24B8.12, Y54F10BM.13, csc-1, rps-6, Y59A8B.8, lpd-6, rbx-2, fce-2,
wdfy-2, fem-2, sre-18, fbxc-23, drr-2, K04D7.17, let-754, Y38F2AL.8, Y37E11B.11, mrpl-58, eif-2Bepsilon, egrh-2, 21ur-7521, F25G6.9, ZK512.8, nsun-1, ZC434.4, F40F8.11, F26E4.14, Y71F9AL.9, unc-34, ari-1.4, emc-2, elp-1, agef-1,
WBGene00195249, mut-15, his-68, aman-2, rif-1.1, F54G2.1, mrck-1, F44E2.8, algn-13, M70.5, eri-3, cdc-48.2, B0280.9, hpr-9, Y67H2A.2, npp-23, cars-2, ddb-1, mdt-9, nssp-71, R06F6.8, col-8, tat-3, C41D11.3, F56D12.11,
T11G6.2, rbg-3, maea-1, rsp-6, popl-1, M04B2.4, K07E8.7, cav-1, F12A10.8, 21ur-11982, rpn-6.2, ftt-2, ssup-72, pbs-1, bath-42, C24G6.10, rpn-5, uggt-1, Y53C12A.11, T25B9.8, srg-36, copa-1, W02H5.17, ceh-92, try-5,
T03A1.5, nmt-1, F49D11.12, 21ur-11634, pqn-27, pola-1, paa-1, tufm-1, Y51H7C.3, ave-1, let-858, frm-1, citk-2, ubr-5, ZK512.2, swd-2.2, M01E5.t1, dnj-22, btbd-10, acs-1, 21ur-3824, lsy-2, Y53F4B.47, Y111B2A.25, F59A7.8,
linc-82, ulp-2, dlc-1, gex-3, gon-14, pfd-1, Y50C1A.2, 21ur-15024, klp-10, Y39G10AR.9, mbtr-1, 21ur-12380, 21ur-10581, rps-24, H14A12.3, T28D9.11, F19B10.1, atp-3, zfp-2, 21ur-13226, nduf-2.2, Y25C1A.8, B0432.10, prp-21, F08B4.3,
Y38C1BA.1, F46C5.9, E03H4.8, C16A3.11, rpl-19, F46E10.15, D1069.3, 21ur-11138, B0457.2, F35D11.4, rpb-6, rab-7, dpff-1, M03D4.78, use-1, mag-1, daf-31, rsp-5, cyn-8, 21ur-6488, ints-11, rpn-11, rps-29, ufc-1, spin-4,
pfs-2, pro-3, C16A3.6, tbb-1, rpia-1, taf-10, 21ur-3524, Y47G6A.14, Y73F8A.26, ify-1, F26A1.1, F59C6.19, rpl-31, JC8.7, Y14H12B.2, C52E4.8, lex-1, vars-1, spgt-1, nol-10, Y48G10A.1, Y53G8AR.8, B0393.10, nxf-1, sup-36,
csn-1, fbxa-218, mrpl-20, Y59C2A.2, nefr-1, mfsd-13.1, Y47G6A.34, T28D9.1, C36A4.4, spcs-2, eor-2, ced-9, mrpl-15, cfim-2, lin-35, mrpl-49, idhg-1, ppm-1.D, C07E3.9, F29B9.11, cct-2, usp-14, F45B8.9, mes-4, C26D10.4,
trap-3, Y73B6A.14, slc-17.6, K09E9.3, C30F12.2, tag-340, 21ur-11064, usp28, str-225, snb-1, ubc-18, nsun-4, R07E4.5, F43C11.6, praf-3, sod-2, Y75B8A.49, 21ur-6245, skr-18, F36D3.1, frpr-14, nhr-66, E01A2.9, K04G7.1, dnj-26,
sap-140, W06H8.6, trm-61A, krr-1, ccdc-12, gln-6, T24C4.5, vdac-1, F09E5.9, cdc-48.1, spe-41, W06B11.7, tin-13, wapl-1, Y56A3A.7, cdt-2, ugt-64, klp-15, VW02B12L.2, tin-9.2, hsp-110, R05F9.14, Y48G10A.2, nbet-1, tipn-1,
rps-25, R01B10.2, F48A11.4, orc-1, F40F12.9, knl-3, rsp-7, C01F6.14, Y17G9B.5, ntl-11, rom-4, rbd-1, cdk-12, sup-6, cwf-19L2, 21ur-12753, T01B7.5, nfyc-1, mrpl-40, alh-9, phb-2, taf-6.2, drap-1, clpp-1, R11A5.6,
smc-5, F58D5.t1, fars-1, vha-8, F44E2.4, snu-66, F26G1.1, rpl-37.1, snr-6, F46B6.15, 21ur-563, W09C5.1, C31E10.6, zhit-1, rpl-3, mir-2213, T06G6.15, F20D12.12, T05A6.12, dnj-9, rps-17, F52C12.6, mrpl-55, F01G4.6, F57B9.1,
vha-10, Y97E10AL.4, hxk-2, cah-1, prcc-1, sgo-1, mir-4932, Y59A8B.12, larp-1, K08A2.14, T07G12.8, ddi-1, ucr-1, stl-1, mtss-1, noca-1, spe-48, R06F6.12, C04F5.9, Y38E10A.30, Y39A3CL.4, R12C12.13, mtx-1, gln-5, lsy-13,
nol-14, 21ur-13894, clec-53, T11F9.10, lin-23, eftu-2, rpl-26, R151.11, 21ur-9200, athp-1, rpl-14, plp-1, C34E10.10, rsr-1, F45F2.10, lgg-3, haf-3, grwd-1, R53.9, rpl-30, pen-2, brd-1, Y67H2A.7, prom-1, abhd-11.2,
nfx-1, rcq-5, C54E4.10, spig-1, R12E2.13, pdp-1, klp-13, brc-1, xpa-1, DY3.8, srr-10, pik-1, Y55F3BR.t1, tsp-19, Y37E11B.5, eel-1, F29F11.13, ptpn-22, T27A1.1, eas-1, H20J04.6, gss-1, hrpr-1, mppb-1, F58H1.3,
W08F4.3, rde-10, rpt-3, F09G2.14, rpl-10a, old-1, mff-2, vps-24, tmed-1, F02E9.3, F11C3.1, toe-2, farl-11, Y55F3AR.2, esyt-2, C02F5.10, F07F6.2, nasp-2, rheb-1, nanp-1, atf-4, vps-60, 21ur-12807, mrpl-39, rpl-7A,
rnp-6, Y14H12B.1, rpb-3, B0457.14, C09H10.20, cri-3, W02H5.11, Y119D3B.12, citk-1, gon-4, sftb-2, npp-15, C39F7.7, immp-1, B0205.8, T27F7.8, daz-1, nonu-1, gras-1, fbxc-54, F53F4.12, T22C1.1, hcp-4, rsl-24D1, elo-1,
hpr-17, nstp-4, Y41C4A.23, lig-1, Y82E9BR.30, trm-1, Y60A3A.8, hira-1, snu-13, smc-3, lpd-7, F53G12.16, air-2, col-71, 21ur-7825, uri-1, hsp-16.2, eri-6, ZK418.5, sec-5, his-37, F48E8.8, mir-61, ccnk-1, mcd-1,
F37F2.4, B0361.11, C39E9.12, arx-3, bath-41, egg-3, F18A1.7, F22B3.16, pold-1, T24B8.10, clh-5, uso-1, sel-10, panl-3, eef-1G, Y76B12C.6, Y39B6A.3, W04E12.9, ral-1, W06H8.13, C07H6.9, lir-2, nhl-2, nsun-5, W03C9.5,
math-2, zfr-1, melo-2, smgl-1, H06I04.8, lin-44, gpr-1, pafo-1, ZK632.11, Y54H5A.5, sna-3, dnj-23, C24G6.12, H35B03.2, R12C12.8, anr-45, C26C6.14, ZK686.2, Y37E11B.1, B0457.17, ndub-8, set-9, W06H8.12, ngat-1, par-2,
F36A2.7, eif-3.I, eif-3.H, srrt-1, glo-4, bli-6, cox-6C, hop-1, ari-1.1, 21ur-248, pot-1, hmg-11, ulp-5, edc-4, cbp-1, R148.3, rpl-18, W08E3.4, mrpl-37, stt-3, tmed-10, ndc-80, cku-80, wdr-46, F44E5.6,
nasp-1, tofu-5, unc-103, lpd-2, F38B7.13, F55G7.1, bkip-1, metl-2, rps-19, F59D12.13, btb-4, mrrf-1, rbbp-5, Y48A6B.3, rfl-1, rfgp-2, vha-13, ZC581.14, zipt-9, dpy-26, catp-6, ufd-3, F09E5.18, mrps-23, Y41E3.1,
F44E5.7, pmlr-1, eif-3.D, zipt-11, Y57E12AL.1, bbs-9, C34D4.4, 21ur-8646, T26G10.7, ccf-1, ech-2, reps-1, bra-1, Y53C12B.1, rpl-9, zyg-8, F44B9.11, rps-11, mog-5, F22B3.12, mrps-18C, ift-139, ppm-1.A, Y53C12A.3, rps-5,
rnp-8, F29C4.9, mig-5, dyf-1, rad-54.L, ift-43, pals-22, txbp-3, pph-5, Y69A2AR.41, D2005.4, ubc-20, ciao-2B, dnj-19, aly-2, mel-28, 21ur-252, F56A8.9, 21ur-2558, wrm-1, dnj-28, R148.4, gei-6, npp-19, pqbp-1.2,
C08F8.9, C26D10.3, kbp-3, sqv-6, zoo-1, F07E5.5, sas-6, mtr-4, mys-1, rpl-28, C26B2.7, 21ur-14709, Y37A1B.332, pid-3, Y22D7AL.10, rpl-32, mdt-26, M01G5.1, rtfo-1, Y51H7C.7, app-1, pygl-1, rps-26, C44B7.15, mrpl-35,
umps-1, Y54G11A.17, syx-5, Y62H9A.7, rnf-121, usp-46, stc-1, cox-5B, cki-2, apc-2, mep-1, icp-1, rbx-1, F10D7.5, bmy-1, snr-3, WBGene00021577, apb-1, K12H4.11, pqbp-1.1, pde-2, emb-4, eef-1A.1, Y73F8A.1159, gskl-1,
garr-1, rpl-12, wwp-1, sut-6, atp-5, rpoa-12, unc-40, mdf-1, nol-58, mis-12, F55A11.1, picd-1, nemp-1, chin-1, C23G10.7, tofu-6, coh-3, R11.t2, 21ur-4044, Y37A1B.333, C29E4.12, mog-3, F29F11.21, nmad-1, urm-1,
prp-17, Y41D4B.4, sec-62, F40F9.14, rde-4, dcap-1, 21ur-15059, Y50D4A.4, F11H8.6, cdc-14, sls-2.2, Y50E8A.12, Y75B8A.23, rpn-2
